corpus callosum
Homo sapiens, TISSUES (Jensen lab), knowledge channel; confidence from 1 to 5

The great band of commissural fibers uniting the cerebral hemispheres of higher mammals including humans.

Identifier: BTO:0000615
Parent terms: part of cerebral hemisphere
Aspect: BrendaTissueOBO

Genes annotated directly: confidence 4, UniProtKB-RC (66):
ACP7, ASRGL1, CCDC126, CFAP91, CFLAR, COPS8, CTC1, CYP2J2, DKK3, DNAJA3, FOLH1, GJB6, GJC2, GJC3, GRK1, HCK, HS3ST5, IPCEF1, LIN7A, LMNA, LRRC57, MAPKAP1, MEGF9, MFSD6, MISO1,
MLH1, MSMO1, MYO1H, NALF1, NDST3, OLR1, PDIA2, PER1, PEX5L, PLA2G4C, PLD5, PLEKHB1, PNPLA4, POLR3G, PPP2R2B, PPP4R2, PSTK, RAB18, RNF7, RPAIN, RTN3, SCRN3, SERTAD4, SHPRH, SLC18B1,
SLC35D3, SLC5A11, SNX14, SPAG6, SPOCK3, STEAP1B, TAF1B, TMEM67, TOX2, TSFM, TTR, UBL3, WDFY3, ZC3H12C, ZNF214, ZNF621
